longitudinal axis specification
Arabidopsis thaliana, Gene Ontology annotations

The establishment, maintenance and elaboration of the longitudinal axis. In plants, this is the axis that runs from the shoot to the root.

Identifier: GO:0009942
Synonyms: apical-basal pattern specification
Parent terms: is a embryonic axis specification; is a developmental process involved in reproduction; part of embryo development ending in seed dormancy
Aspect: biological process
Evidence codes: IBA biological aspect of ancestor; IEA electronic annotation; IMP mutant phenotype

Genes annotated directly (9):
- MP (Transcriptional factor B3 family protein / auxin-responsive factor AUX/IAA-like protein): acts upstream of or within, IMP PMID:8904808 | involved in, IBA
- RPK1 (receptor-like protein kinase 1): involved in, IMP PMID:17543866; IEA
- SRD2 (snRNA activating complex family protein): involved in, IMP PMID:20965997
- WOX2 (WUSCHEL related homeobox 2): acts upstream of or within, IMP PMID:14711878
- PIN7 (Auxin efflux carrier family protein): acts upstream of or within, IMP PMID:14614497
- WRKY2 (WRKY DNA-binding protein 2): acts upstream of or within, IMP PMID:21316593
- RPK2 (receptor-like protein kinase 2): involved in, IMP PMID:17543866; IEA
- GN (sec7 domain-containing protein): acts upstream of or within, IMP PMID:8020095
- emb2746 (RNA-metabolising metallo-beta-lactamase family protein): acts upstream of or within, IMP PMID:25871650
